Hippo signaling pathway
Homo sapiens, miEAA, miRPathDB KEGG mature

microRNAs (89):
hsa-let-7a-3p hsa-miR-101-3p hsa-miR-1256 hsa-miR-1295a hsa-miR-130a-3p hsa-miR-135a-5p hsa-miR-135b-5p hsa-miR-138-5p hsa-miR-143-3p hsa-miR-145-5p hsa-miR-146a-5p hsa-miR-148a-3p hsa-miR-152-3p hsa-miR-154-5p hsa-miR-15a-5p hsa-miR-15b-5p hsa-miR-16-5p hsa-miR-181a-5p hsa-miR-18a-5p hsa-miR-195-5p hsa-miR-199a-5p hsa-miR-19a-3p hsa-miR-200a-3p hsa-miR-200a-5p hsa-miR-200b-3p
hsa-miR-203a-3p hsa-miR-204-5p hsa-miR-205-5p hsa-miR-21-5p hsa-miR-22-3p hsa-miR-221-3p hsa-miR-224-5p hsa-miR-27a-3p hsa-miR-29a-3p hsa-miR-29b-3p hsa-miR-302a-5p hsa-miR-30a-3p hsa-miR-30d-3p hsa-miR-30e-3p hsa-miR-31-5p hsa-miR-3134 hsa-miR-3148 hsa-miR-323a-3p hsa-miR-323a-5p hsa-miR-326 hsa-miR-33a-3p hsa-miR-34a-3p hsa-miR-34a-5p hsa-miR-34b-5p hsa-miR-34c-3p
hsa-miR-34c-5p hsa-miR-3648 hsa-miR-3661 hsa-miR-374b-5p hsa-miR-378a-3p hsa-miR-424-5p hsa-miR-429 hsa-miR-4442 hsa-miR-4464 hsa-miR-4643 hsa-miR-4668-5p hsa-miR-4677-3p hsa-miR-4748 hsa-miR-487b-3p hsa-miR-493-3p hsa-miR-494-3p hsa-miR-497-5p hsa-miR-503-3p hsa-miR-548aa hsa-miR-548ap-3p hsa-miR-548t-3p hsa-miR-5572 hsa-miR-5692b hsa-miR-5692c hsa-miR-574-3p
hsa-miR-590-5p hsa-miR-630 hsa-miR-6505-5p hsa-miR-6740-5p hsa-miR-6750-5p hsa-miR-6772-3p hsa-miR-6822-5p hsa-miR-6867-5p hsa-miR-708-5p hsa-miR-744-5p hsa-miR-765 hsa-miR-891b hsa-miR-93-5p hsa-miR-934
